BBSome
Drosophila melanogaster, Gene Ontology annotations

A ciliary protein complex involved in cilium biogenesis. It consists of at least seven Bardet-Biedl syndrome (BBS) proteins and BBIP10. It moves in association with IFT trains through cilia (likely as an IFT-A/B adaptor or cargo), and is required for the integrity of IFT-A and IFT-B.

Identifier: GO:0034464
Synonyms: Bardet-Biedl syndrome complex
Parent terms: is a protein-containing complex; part of cilium
Aspect: cellular component
Evidence codes: IBA biological aspect of ancestor; IEA electronic annotation; ISS sequence or structural similarity; NAS non-traceable author statement

Genes annotated directly (7):
- BBS9 (Bardet-Biedl syndrome 9): part of, NAS PMID:15137945; IEA; ISS; IBA
- BBS4 (Bardet-Biedl syndrome 4): part of, NAS PMID:15137945; ISS
- BBS5 (Bardet-Biedl syndrome 5): part of, NAS PMID:15137945; IEA; ISS; IBA
- BBS1 (Bardet-Biedl syndrome 1): part of, NAS PMID:15137945; IEA; ISS; IBA
- BBIP1 (BBSome interacting protein 1): part of, NAS PMID:15137945; IEA; ISS; IBA
- Arl6 (ADP ribosylation factor-like 6): part of, NAS PMID:15137945
- BBS8 (Bardet-Biedl syndrome 8): part of, NAS PMID:15137945; IEA; ISS; IBA
